Organism: Homo sapiens
Source: Human Phenotype Ontology gene annotations

Genes with this phenotype in their diseases (1):
- AHCY (adenosylhomocysteinase): hypermethioninemia with deficiency of S-adenosylhomocysteine hydrolase (OMIM:613752, 1/1)

Phenotype: Decreased tissue S-adenosylhomocysteine hydrolase activity
Concentration or activity of S-adenosylhomocysteine hydrolase (EC 3.3.1.1) below the lower limit of normal. FECH enzyme can be measured in multiple tissues including erythrocytes and liver.
Identifier: HP:6000750
Parent terms: is a Abnormal tissue enzyme concentration or activity
